# epithelium development (GO:0060429)

Organism: Drosophila melanogaster
Source: FlyEnrichr library GO Biological Process 2018
Set type: genes annotated to a Gene Ontology biological process

Genes (84):
14-3-3epsilon, Abl, ash2, Awh, B4, barr, baz, betaggt-I, blot, Caf1-180, CG43324, CHES-1-like, Chi, corto, csw, CycG, dlg1, dpp, Drak, E2f1, E2f2, ed, Egfr, Eip63E, fand,
Fkbp14, Ggamma1, grp, H15, Hakai, Hand, Hmgcr, hyd, ida, Idgf1, Idgf2, Idgf3, Idgf4, Idgf5, Idgf6, Invadolysin, Ipk2, jumu, l(2)gl, lace, lama, mei-41, mid, Moe, Mtl,
mus304, Nos, numb, Patj, pico, pnr, polo, pon, ppan, prc, qm, Rac2, raw, robo1, robo2, Sar1, sav, sdt, Septin2, Septin5, shg, sli, smo, Sps1, srp,
tal-1A, tal-2A, tal-3A, tal-AA, thr, tin, tup, wal, wg
